GO term: glycine decarboxylation via glycine cleavage system
Species: Sus scrofa
Database: Gene Ontology annotations
Description: The chemical reactions and pathways resulting in the breakdown of glycine by oxidative cleavage to carbon dioxide, ammonia, and a methylene group, mediated by enzymes of the glycine cleavage complex.
Identifier: GO:0019464
Parent terms: is a glycine catabolic process
Aspect: biological process
Evidence codes: IBA biological aspect of ancestor; IEA electronic annotation

Genes annotated directly (2):
- AMT (aminomethyltransferase): involved in, IBA; IEA
- GLDC (glycine decarboxylase): involved in, IBA

Genes annotated directly: involved in, IEA; IBA (6):
- GCSH (glycine cleavage system protein H)
- A0A5G2Q7V0
- A0A8W4FFR2
- A0A8W4FM77
- A0A8W4FFJ1
- A0A287ABJ1
